CD84
Homo sapiens, miEAA, miRTarBase mature

microRNAs (32):
hsa-miR-1207-5p hsa-miR-130b-5p hsa-miR-216a-5p hsa-miR-216b-5p hsa-miR-2682-3p hsa-miR-3187-3p hsa-miR-340-5p hsa-miR-4435 hsa-miR-4637 hsa-miR-4691-5p hsa-miR-4695-3p hsa-miR-4701-5p hsa-miR-4736 hsa-miR-4753-3p hsa-miR-4763-3p hsa-miR-501-5p hsa-miR-548s hsa-miR-588 hsa-miR-627-3p hsa-miR-6505-5p hsa-miR-6736-3p hsa-miR-6749-3p hsa-miR-6781-3p hsa-miR-6787-3p hsa-miR-6792-3p
hsa-miR-6809-3p hsa-miR-6817-3p hsa-miR-6819-3p hsa-miR-6877-3p hsa-miR-7109-3p hsa-miR-7150 hsa-miR-7844-5p
